Set: 17545589-Table1
Species: Homo sapiens
Database: Harmonizome dataset GeneSigDB Published Gene Signatures
Study: PMID:17545589
Link: http://genesigdb.org/genesigdb/signaturedetail.jsp?signatureId=17545589-Table1
Set type: PubMedID
Association: gene-PubMedID associations by PubMedID of publication reporting gene signature
Measurement: association by data aggregation

Genes (30):
ADAMTS1, AGO2, ANLN, AR, BUB1B, CA5B, CDKN2C, COL1A2, COL3A1, DTL, EPHB2, KIF20A, NPEPL1, PARPBP, PNLIPRP1, PRKCA, PRR29, PTPRU, PTTG2, RAD21, RAPSN, SEC61A2, SESN3, SMC4, SNRPE,
TMEM132B, TNK2, TRAM1, UBE2T, ZFP41
